Organism: Drosophila melanogaster
Source: Alliance of Genome Resources disease annotations
Evidence codes: IEA electronic annotation

Associated genes (2):
- Rpt6 (Regulatory particle triple-A ATPase 6): implicated via orthology, IEA based on PSMC5 (Hsa)
- Rpt6R (Regulatory particle triple-A ATPase 6-related): implicated via orthology, IEA based on PSMC5 (Hsa)

Disease: Yu-Kury neurodevelopmental syndrome
An autosomal dominant intellectual developmental disorder characterized by developmental delay, speech delay, motor delay, and intellectual disability that has material basis in heterozygous mutation in the PSMC5 gene on chromosome 12q23.
Identifier: DOID:0070695
Parent terms: is a autosomal dominant intellectual developmental disorder
